microRNA: mmu-miR-17
Species: Mus musculus
Database: miRecords validated targets

Validated targets (3):
- Creb1 (cAMP responsive element binding protein 1): PMID 21972292
- Rbl2 (RB transcriptional corepressor like 2): PMID 17765889
- Tgfbr2 (transforming growth factor, beta receptor II): PMID 21972292
